# rRNA metabolic process

Organism: Canis lupus familiaris
Source: Gene Ontology annotations
Aspect: biological process
Evidence codes: IEA electronic annotation; ISS sequence or structural similarity

The chemical reactions and pathways involving rRNA, ribosomal RNA, a structural constituent of ribosomes.

Genes annotated directly (2):
- MYC (MYC proto-oncogene, bHLH transcription factor): acts upstream of, ISS
- NAT10 (N-acetyltransferase 10): involved in, IEA

Further genes annotated to more specific terms (218):
A0A8I3MH57, A0A8I3MS79, A0A8I3MSL0, A0A8I3MSN1, A0A8I3MWI6, A0A8I3N0M8, A0A8I3N4X8, A0A8I3N7K4, A0A8I3NR01, A0A8I3NSI9, A0A8I3NUP4, A0A8I3P6U7, A0A8I3P7N2, A0A8I3P934, A0A8I3PA60, A0A8I3PA66, A0A8I3PC64, A0A8I3PHX4, A0A8I3PLT9, A0A8I3PX95, A0A8I3PXJ2, A0A8I3Q4U6, A0A8I3Q6C9, A0A8I3Q8U4, A0A8I3Q8V1,
A0A8I3QM43, A0A8I3S3E7, A0A8I3S4W9, A0A8I3S6U7, AATF, ABT1, ALG9, BMS1, BOP1, BRIX1, BUD23, BYSL, C1D, CAVIN1, DCAF13, DDX10, DDX18, DDX27, DDX47, DDX49, DDX52, DDX55, DHX37, DIMT1, DIS3,
DIS3L, DKC1, DROSHA, EBNA1BP2, EMG1, ERI1, ERI2, ERN2, ESF1, EXOSC1, EXOSC10, EXOSC2, EXOSC3, EXOSC4, EXOSC5, EXOSC6, EXOSC7, EXOSC8, EXOSC9, FBL, FBLL1, FCF1, FTSJ3, GEMIN4, GTF3C1,
GTF3C2, GTF3C5, HEATR1, IMP3, IMP4, KRI1, LAS1L, LOC100855683, LOC100856351, LOC100856611, LOC102151399, LOC111095093, LOC119866623, LOC119867648, LOC119869157, LOC119876347, LOC478072, LOC606831, LOC609886, LOC610048, LSM6, MAK16, MARS1, METTL15, METTL16,
METTL25B, METTL5, MPHOSPH10, MPHOSPH6, MRM1, MRM3, MRTO4, MTREX, MYEF2, NGDN, NHP2, NOB1, NOC4L, NOL10, NOL11, NOL6, NOL9, NOP10, NOP14, NOP2, NOP53, NOP9, NSUN2, NSUN3, NSUN5,
NSUN6, NVL, PDCD11, PELP1, PES1, PIH1D1, PIH1D2, PIN4, POLR1A, POLR1G, POP1, POP4, POP7, PPAN, PRKDC, PWP1, PWP2, RBFA, RBM34, RCL1, REXO1, REXO4, REXO6, RIOK1, RIOK2,
RIOK3, RNase_MRP, RNF10, RPF1, RPF2, RPL14, RPL27, RPL35, RPL7, RPL7A, RPL7L1, RPP40, RPS13, RPS16, RPS19, RPS21, RPS25, RPS27, RPS28, RPS7, RPUSD1, RPUSD2, RPUSD3, RPUSD4, RRP1,
RRP15, RRP1B, RRP7, RRP8, RRP9, RRS1, SART1, SDE2, SLFN14, SLX9, SPIN1, SRFBP1, TAF1B, TBL3, TCOF1, TFB1M, TFB2M, TRIR, TRMT112, TSR3, URB1, UTP11, UTP14A, UTP15, UTP18,
UTP20, UTP23, UTP25, UTP3, UTP4, UTP6, WDR12, WDR18, WDR3, WDR36, WDR43, WDR46, WDR55, WDR74, XRN1, YBEY, ZCCHC4, ZNHIT6

Identifier: GO:0016072
Synonyms: rRNA metabolism
Parent terms: is a RNA metabolic process
Child terms with annotated genes: rRNA processing (201); rRNA transcription (10); rRNA catabolic process (14)
